Mustelus griseus: curated Gene Ontology annotations
Source: UniProt-GOA
Evidence codes: IDA direct assay; IEP expression pattern

calcium ion binding (molecular function, GO:0005509)
- A0A3F2YLV2 (Parvalbumin beta): enables, IDA PMID:29969026

identical protein binding (molecular function, GO:0042802)
- A0A3F2YLV2: enables, IDA PMID:29969026

protein homodimerization activity (molecular function, GO:0042803)
- A0A3F2YLV2: enables, IDA PMID:29969026

relaxation of muscle (biological process, GO:0090075)
- A0A3F2YLV2: involved in, IEP PMID:29969026
